# delayed skin pigmentation appearance

Organism: Mus musculus
Source: Mouse Genome Informatics, Mammalian Phenotype annotations of single-gene genotypes

lag in the time that normal coloration of the skin color occurs in relation to control animals

Genes whose perturbation gives this phenotype (1):
- Alk (anaplastic lymphoma kinase): Alk<tm2.1Ics>/Alk<tm2.1Ics> PMID:24811761

Identifier: MP:0010232
Parent terms: is a abnormal skin pigmentation
